nitric oxide biosynthetic process
Aspergillus nidulans FGSC A4, Gene Ontology annotations

The chemical reactions and pathways resulting in the formation of nitric oxide, nitrogen monoxide (NO), a colorless gas only slightly soluble in water.

Identifier: GO:0006809
Synonyms: nitric oxide anabolism; nitric oxide biosynthesis; nitric oxide formation; nitric oxide synthesis
Parent terms: is a biosynthetic process; is a nitric oxide metabolic process
Aspect: biological process
Evidence codes: IEA electronic annotation

Genes annotated directly (2):
- niaD (nitrate reductase niaD): involved in, IEA
- tah18 (NAPDH-dependent diflavin reductase): involved in, IEA
